Set: H3K9ac A549 hg19
Species: Homo sapiens
Database: Enrichr library ENCODE Histone Modifications 2015
Set type: genes marked by a histone modification in a cell type, from ChIP-seq
Resource: http://genome.ucsc.edu/ENCODE/downloads.html

Genes (2000):
AAK1 AAMDC AASDH ABCD2 ABCF2 ABHD1 ABHD11 ABHD14B ACAD10 ACAD8 ACADL ACE ACOT8 ACOX3 ACSL6 ACTA2 ACY3 ADAM15 ADAMTS15 ADAMTS6 ADAMTSL5 ADCY6 ADGB ADGRG2 ADISSP
AFAP1L1 AFMID AFTPH AGBL4 AGPAT4 AGTR1 AHCTF1 AHI1 AHI1-DT AHSA1 AIP AK1 AK9 AKAP5 AKAP7 AKIP1 AKR7A2 AKTIP ALCAM ALDH5A1 ALG10B ALG11 ALG8 ALKBH4 AMACR
AMER1 AMIGO1 AMMECR1L AMN1 AMZ2P1 ANAPC1 ANAPC7 ANKH ANKRD13D ANKRD19P ANKRD31 ANKRD44 ANKRD45 ANKS3 AP1AR AP1M1 AP3B2 AP4E1 AP5B1 APBB1 APLF APOC1 APOOL APTX ARAF
ARAP1 AREL1 ARG2 ARHGAP31 ARHGAP32 ARHGAP33 ARHGEF28 ARHGEF37 ARID3A ARID3B ARL1 ARL2 ARL2-SNX15 ARL4C ARL5B ARL6IP1 ARMC3 ARMC6 ARMC7 ARMC9 ARMH4 ARNT2 ARRDC1-AS1 ARSA ARSK
ARVCF AS3MT ASAP3 ASCC2 ASF1B ASPSCR1 ASTE1 ATAD3A ATF1 ATG10 ATG2B ATG3 ATG9A ATP23 ATP5MC1 ATP6V0A1 ATP6V1C1 ATP6V1E1 ATP8A1 ATP8B4 ATRIP ATRX ATXN7L2 AUNIP AURKA
AZIN2 B3GALNT2 B3GNT4 B3GNT7 B3GNT9 B9D1 B9D2 BACE1 BANF1 BATF3 BBLN BBS12 BBS2 BBS9 BCAS3 BCKDHB BCL2L13 BCL2L15 BCO2 BCR BET1 BEX2 BEX4 BLOC1S3 BLVRA
BMAL1 BMAL2 BMF BMI1 BMP2 BMP2K BMS1P4 BOLL BPHL BPNT1 BRAP BRIX1 BRPF3 BRSK1 BSCL2 BSDC1 BST1 BTBD6 BTD BTN3A2 BTN3A3 BUB1 C12orf42 C12orf56 C12orf60
C16orf46 C18ORF21 C19orf44 C19orf73 C1orf174 C1orf220 C1QL4 C1QTNF4 C1QTNF6 C1RL C1S C21orf91 C2CD3 C3orf62 C3orf80 C5orf22 C9orf163 C9orf78 CA2 CA9 CABCOCO1 CACNA1G CACNB4 CALB2 CALCRL
CALHM3 CALR3 CAMSAP1 CANX CAPN10 CAPN5 CAPRIN2 CAPS2 CARD8-AS1 CARMIL3 CASK CASP4 CAT CBX4 CBX6 CCDC107 CCDC121 CCDC137 CCDC138 CCDC144BP CCDC149 CCDC15 CCDC169 CCDC169-SOHLH2 CCDC174
CCDC181 CCDC24 CCDC28B CCDC34 CCDC57 CCDC6 CCDC63 CCDC85A CCDC88C CCDC9 CCN1 CCNE1 CCNE2 CCS CCT6A2P CCT7 CCZ1 CD200 CD24 CD40 CD80 CDC123 CDC26 CDC42SE1 CDCA5
CDH10 CDH23 CDHR4 CDK11A CDK11B CDKAL1 CDKL2 CDPF1 CEACAM1 CELSR2 CEMIP CENATAC CENPH CENPL CENPN CENPO CENPQ CEP104 CEP131 CEP162 CEP250 CEP290 CEP41 CEP44 CEP70
CEP83 CERT1 CFAP119 CFAP221 CFAP263 CFAP46 CFAP68 CFAP77 CFAP92 CFL1 CGN CHCHD6 CHD5 CHERP CHFR CHGB CHMP4C CHRAC1 CHRDL1 CHRNB4 CIAPIN1 CIB2 CIMIP2C CISH CLBA1
CLCN7 CLP1 CLPSL2 CLPTM1L CLYBL CNOT6L CNOT9 CNP CNPY1 CNR1 CNTNAP1 COA1 COBLL1 COL5A2 COL6A2 COL7A1 COL8A2 COMMD10 COMMD3 COMMD3-BMI1 COMMD4 COPB1 COPE COPG1 COPS2
COQ9 CORO1A COX10 COX5B COX7A2 COXFA4L3 CPLANE2 CPNE2 CPNE8 CPSF2 CPSF4 CR1L CRACR2A CREBBP CREG1 CRELD1 CRELD2 CRIP3 CRLF2 CRNDE CRTC1 CRYBG2 CRYL1 CSDC2 CSGALNACT2
CSRP2 CSTF1 CSTF2 CSTF2T CTHRC1 CTNNBIP1 CTNS CTSC CTTNBP2 CTU2 CUL4A CUL9 CWC25 CWF19L1 CYB561D1 CYB561D2 CYB5D1 CYB5D2 CYB5R2 CYP2J2 CYP2S1 CYP2U1 CYP4F12 CYSRT1 DAB2
DACT2 DAGLA DAP3 DAPK2 DAPK3 DARS2 DCAF11 DCC DCK DCLRE1C DCTN5 DDX23 DDX31 DDX41 DDX51 DDX54 DDX59 DDX60 DEAF1 DEF8 DEMA1 DENND2C DENND6B DEPDC1B DEPDC5
DERL2 DET1 DGCR6 DGCR6L DGKE DHODH DHX29 DHX35 DHX57 DIAPH3 DIRAS2 DISP3 DKK3 DLX3 DMAC2L DMXL1 DNAAF11 DNAAF8 DNAH11 DNAH6 DNAI3 DNAJB2 DNAJC19 DNAJC22 DNAJC27
DNAJC27-AS1 DNMT3A DNPEP DOC2A DOCK8 DOLK DPH3 DPH5 DPY19L3 DPY30 DRC1 DRD1 DROSHA DSC3 DSCAML1 DSEL DSN1 DTWD1 DTX3L DTX4 DUS4L DUSP18 DUSP23 DUSP26 DXO
DYNC1I1 DYNLRB1 DYNLRB2 E2F6 E2F8 EBF1 EBF2 ECE1 ECHDC2 ECHS1 EDC3 EDEM3 EEF1AKMT2 EEF1D EFCAB12 EFCAB6 EFCAB7 EFNA4 EGFEM1P EHHADH EHMT1 EIF1AD EIF2B1 EIF2S1 EIF4ENIF1
ELL3 ELMOD1 ELOVL7 ELP4 EMC3 EMC7 EMC8 EML5 ENDOV ENHO ENO4 ENPP1 ENTPD3-AS1 EOGT EPB41L4A-DT EPC1 EPG5 EPSTI1 ERAL1 ERBB2 ERBIN ERCC2 ERCC6 ERCC6L2-AS1 ERGIC3
ERICH6 ERLIN1 ERMAP ERMARD ERP29 ERP44 ESRRA ETNK2 EWSAT1 EXD3 EXOC3 EXOSC1 EXOSC5 EXOSC7 F11R F2RL1 F7 FAAP20 FAH FAHD2A FAHD2B FAM120AOS FAM124A FAM131C FAM149A
FAM149B1 FAM161B FAM163A FAM167A FAM168A FAM171B FAM201A FAM227B FAM3A FAM43B FAM53A FAM81A FAM86C1P FAM91A1 FANCA FANCB FANCD2 FANCM FAXC FBF1 FBH1 FBLN5 FBLN7 FBXL8 FBXO16
FBXO3 FBXO32 FBXO41 FBXO45 FBXO47 FCHO2 FCHSD1 FCSK FGF14 FGF14-IT1 FGF19 FGFR1OP2 FHIP1B FHIT FIG4 FKRP FKTN FLCN FLJ30679 FLJ42393 FLNC FLT4 FLYWCH2 FMO4 FN3K
FNDC4 FOXD3 FOXM1 FOXO3 FOXP4 FOXRED2 FRA10AC1 FRMD3 FRY FUCA1 FUZ FZD1 FZD9 GAA GAB1 GABRA5 GABRG3 GAD1 GALNT12 GALNTL6 GAN GANC GAS2L1 GAS6 GATAD2A
GATB GBP2 GBX1 GCC2 GCHFR GCOM1 GDPD3 GEMIN2 GGPS1 GGT7 GID8 GIMAP2 GIN1 GINM1 GKN2 GLDN GLIPR2 GLMN GLMP GLOD4 GLRA3 GLRX GLT8D1 GLT8D2 GM2A
GMCL1 GMDS GMPPA GMPPB GNAQ GNAS GNAZ GNG8 GNPTG GNS GOLGA2 GOLT1B GORAB GOT1 GPAM GPATCH11 GPATCH4 GPR162 GPR20 GPR27 GPR3 GPR37 GPRASP3 GPRC5C GPRIN1
GPT2 GPX1 GRHL1 GRIN3A GRIPAP1 GRK3 GRK6 GRM8 GRWD1 GSTM4 GTF2F1 GTF2H3 GTF3C4 GTF3C5 GTPBP10 GTPBP2 GTPBP4 GUSBP4 GUSBP5 GYG2P1 H2AC25 H2BC18 H2BC21 H4C4 HACD4
HACL1 HAP1 HAUS5 HAUS7 HAX1 HBEGF HDAC1 HDAC11 HDAC3 HDAC5 HDAC6 HDHD2 HEATR5B HEBP1 HECTD4 HELB HELZ2 HERC3 HES6 HEYL HINFP HIP1R HIRA HIRIP3 HMBOX1
HMG20B HMGCL HMSD HMX2 HNRNPA1L2 HOOK1 HOXB13 HOXC10 HPCAL4 HPDL HPS4 HPSE HRH1 HRH2 HS1BP3 HS2ST1 HS6ST3 HSD11B2 HSD17B10 HSD17B14 HSD17B7P2 HSF1 HSPA12A HSPA13 HSPA6
HUNK HYAL3 ICA1L ICOSLG IDH3A IDH3B IFI16 IFI27L2 IFI6 IFIT1 IFNAR2 IFNLR1 IFT172 IFT22 IFT27 IFT52 IGFBPL1 IL11RA IL12A IMP4 IMPA1 INA INHBB INKA1 INO80
INPP5A INPP5J INSL4 INTS13 INTS4 IQGAP2 IRAK4 ISG15 ISG20 ISM1 ISOC2 IST1 ISY1 ISY1-RAB43 ITGA1 ITGA2 ITGAX ITGB3BP ITM2C ITPR1 IWS1 JAGN1 JAKMIP1 JMJD1C JMJD6
JOSD2 JPH2 KANK4 KAT7 KBTBD11 KBTBD3 KBTBD4 KBTBD7 KCMF1 KCNH4 KCNMA1 KCNT1 KCNT2 KCTD10 KCTD14 KCTD15 KCTD19 KCTD20 KCTD5 KDELR3 KDM1B KIAA0232 KIAA0319L KIAA0825 KIAA1328
KIF11 KIF12 KIF14 KIF5A KIRREL2 KLC4 KLHDC7A KLHDC8B KLHDC9 KLHL22 KLHL35 KLHL5 KLHL8 KMT5A KMT5B KNDC1 KPNA2 KPTN KRABD3 KRABD4 KRAS KRIT1 KRT10-AS1 KRTAP10-5 KRTCAP2
LAMC3 LANCL1 LAYN LDAF1 LDAH LEKR1 LENG1 LENG9 LGALS3BP LGALSL LINC00114 LINC00471 LINC01433 LINC01530 LINC02908 LLGL2 LLPH LOC100127983 LOC100128191 LOC100130522 LOC100130581 LOC100130992 LOC100131067 LOC100131347 LOC100132273
LOC100132352 LOC100132707 LOC100133957 LOC100134713 LOC100190938 LOC100271702 LOC100271836 LOC100287015 LOC100287042 LOC100287482 LOC100287944 LOC100288748 LOC100288974 LOC100289511 LOC100294362 LOC100499227 LOC100505681 LOC100505715 LOC100505894 LOC100506033 LOC100506314 LOC100506368 LOC100506385 LOC100506874 LOC100506994
LOC100507156 LOC100507462 LOC100507589 LOC100859930 LOC144486 LOC152742 LOC170425 LOC202181 LOC202781 LOC220729 LOC254128 LOC283481 LOC284023 LOC284648 LOC284837 LOC285540 LOC286002 LOC387723 LOC388630 LOC400657 LOC400752 LOC401052 LOC401397 LOC440288 LOC440335
LOC441242 LOC643037 LOC643733 LOC643923 LOC645166 LOC645513 LOC646762 LOC728084 LOC728323 LOC728613 LOC728819 LOC730101 LOC730102 LOC80054 LOC91149 LOC92249 LOC96610 LPAR5 LPCAT4 LPIN3 LRIF1 LRP1 LRP3 LRRC15 LRRC32
LRRC37A5P LRRC40 LRRC42 LRRC71 LRRC8B LRRK1 LRWD1 LSM7 LSS LTBP3 LYAR LYRM7 LYSET LYSMD1 LYSMD4 LZTR1 MACF1 MAGEH1 MAGI2-AS3 MALSU1 MAN1A1 MAN2C1 MANSC1 MAP2K7 MAP3K11
MAP4K2 MAPK3 MAPKAPK3 MAU2 MAX MBNL1-AS1 MBOAT1 MC4R MCCC2 MCFD2 MCM10 MCM5 MCMDC2 MCPH1 MCRS1 MCTP1 MDH1 ME1 MEA1 MED11 MED21 MED25 MED28 MED6 MED7
MERTK METTL25 METTL26 MFN1 MGC14436 MGC16275 MGC45800 MGMT MIA2 MICU3 MIF4GD MIR1184-1 MIR1184-2 MIR1184-3 MIR130A MIR2117 MIR3148 MIR3185 MIR320A MIR34B MIR3665 MIR3687 MIR3935 MIR4449 MIR4645
MIR4783 MIR4799 MIR628 MIR933 MITF MKNK1 MLF1 MLLT11 MMAA MMACHC MMP28 MMS19 MMUT MOGS MON1B MOXD1 MPPED2 MPRIP MRFAP1L1 MRM3 MRNIP MROCKI MRPL10 MRPL20 MRPL39
MRPL43 MRPL46 MRPL47 MRPL50 MRPL55 MRPL9 MRPS11 MRPS15 MRPS2 MRPS31 MRPS35 MRPS7 MSL3B MT1DP MT1F MT2A MTARC2 MTERF1 MTERF2 MTERF4 MTFR2 MTG2 MTHFR MTHFSD MTIF2
MTMR1 MTO1 MTREX MTRF1L MTRFR MTX1 MVK MX1 MXD4 MYCBP MYH14 MYL6B MYNN MYO6 MYO9B MYRIP MYZAP MZT2A N4BP3 NAA15 NAA60 NAALAD2 NAGA NALCN NAP1L2
NBPF11 NCAPD3 NCK2 NCKAP5L NCLN NDOR1 NDUFA1 NDUFA6 NDUFAB1 NDUFAF1 NDUFAF3 NDUFAF8 NDUFB11 NDUFB9 NDUFS3 NEBL NECAP1 NEK11 NELFB NEMF NEMP1 NEMP2 NEURL1B NEURL3 NFE2
NFKBIZ NFS1 NGDN NGLY1 NICOL1 NIPAL1 NIPSNAP3B NKD2 NKRF NKX2-1 NMB NME6 NMT1 NNMT NNT NOC4L NOD1 NOG NOL11 NOL7 NOMO3 NOP14-AS1 NOS1AP NPHP1 NPHP3
NPHP3-ACAD11 NPHP3-AS1 NPR1 NPY1R NR1H2 NSDHL NSMCE1 NSUN5P2 NTHL1 NUCB2 NUDT21 NUP107 NUP188 NVL NXT1 OAF OAS2 OASL OGFOD1 OGFOD3 OIP5-AS1 OLMALINC OPLAH ORC3 OSBPL7
OSCP1 OSTF1 OXNAD1 OXSM P3H2 P3H3 P4HA2 PACS2 PADI2 PAG1 PAIP2B PAK1IP1 PAK4 PALB2 PALD1 PALM2AKAP2 PAN2 PANX1 PARP10 PARP16 PAX2 PCBD2 PCCA PCDH1 PCDH17
PCDHA4 PCDHAC1 PCDHB1 PCDHB14 PCDHGA1 PCDHGA5 PCDHGB3 PCDHGB7 PCDHGC3 PCGF1 PCID2 PCIF1 PCLO PCYOX1 PDAP1 PDCL3 PDE1B PDE8B PDSS2 PDX1 PECR PEG10 PEMT PER3 PEX11A
PEX12 PEX39 PF4 PFKFB3 PFKM PGAP6 PGLS PGM2 PGM5P2 PHB1 PHC1 PHF7 PHOSPHO1 PIAS4 PIF1 PIGF PIGK PIGV PIGX PIK3AP1 PIK3CA PIK3R2 PIKFYVE PILRB PITPNB
PJA1 PKMYT1 PLA2G15 PLA2R1 PLAAT4 PLCD4 PLCG2 PLD2 PLEK2 PLEKHA4 PLEKHF1 PLEKHG1 PLEKHH1 PLEKHM1P1 PLEKHO1 PLEKHO2 PLOD1 PLOD3 PLPPR1 PLXNA2 PMM2 PMS1 PMS2P5 PMVK PNO1
POFUT1 POLH POLK POLR1C POLR1H POLR2B POLR2J POLR2J2 POLR2J3 POLR2J4 POLR3A POLR3K POMGNT2 POP4 POP5 PORCN PPARA PPDPF PPFIBP2 PPIL3 PPOX PPP1R21 PPP1R36 PPP1R42 PPP2R3B
PPP2R5B PRDM10-DT PRDX5 PRH1-PRR4 PRICKLE1 PRKAA1 PRKAB1 PRKACB PRKCZ PRMT5 PROC PRODH PRORSD1P PROSER3 PRPF39 PRPF4 PRR18 PRRG4 PRRT1 PRRX2 PRTFDC1 PSD2 PSMA5 PSMC4 PSMD5
PSMG1 PTDSS1 PTGER2 PTGFRN PTGR1 PTGR2 PTPDC1 PTPN13 PTPN23 PTPRD PTRHD1 PWP1 PWWP2B PXT1 PXYLP1 PYCR1 PYCR3 QPCT QRSL1 QSOX1 QTGAL R3HDM1 R3HDM4 RAB11FIP1 RAB11FIP3
RAB15 RAB3IL1 RAB40C RAB4B RAB4B-EGLN2 RAB5B RABEPK RABGAP1L RABGGTA RABL2A RABL2B RAD1 RAD18 RAD51AP1 RAET1G RAET1K RAET1L RALGAPA2 RAPGEF4 RARB RARG RARS2 RASA1 RASGEF1B RASGRP1
RASSF5 RASSF8 RAVER1 RBBP4 RBBP5 RBM10 RBM34 RBM42 RBM43 RBM4B RBM7 RCBTB1 RCOR1 RCOR3 RDH13 RDM1 RECQL RECQL4 REEP1 REEP4 RELCH RELL1 REREP3 RETREG3 RFC2
RFTN1 RFWD3 RGPD8 RGS11 RGS16 RGS2 RGS9 RHBDD1 RHNO1 RHOJ RHOQ RIC3 RIGI RILPL2 RIMKLA RIMS3 RIPPLY2 RMDN3 RMND5B RNASEH1 RNASEH1-DT RNASET2 RNF123 RNF166 RNF170
RNF181 RNF187 RNF20 RNF212 RNF214 RNF224 RNF25 RNGTT ROGDI ROMO1 ROPN1L ROS1 RP1L1 RPA1 RPAP2 RPL39L RPP25L RPP40 RPS5 RPS6KA6 RPUSD1 RPUSD4 RRAGC RRAGD RRP7A
RRP7BP RSPH14 RSPH4A RSPRY1 RSU1 RTKN2 RTL6 RTN2 RTN4IP1 RTN4RL2 RTTN RUFY3 RUNDC3B RUSC1-AS1 RUSF1 RWDD4 S100PBP SACK1A SACK1B SAFB SAMD12 SAMD14 SAMD5 SAMM50 SAP18
SAR1B SARNP SARS2 SASH1 SASS6 SBK1 SCAMP2 SCFD1 SCIN SCN1B SCN3B SCN8A SCNM1 SCUBE2 SCYL2 SDF2 SDHAP3 SEC16B SEC22C SEC24C SELENOM SELENOO SEMA3B SEMA3F SEMA3G
SEMA4F SENP1 SENP2 SEPTIN12 SERAC1 SERGEF SERINC3 SERINC5 SERPINB9P1 SETDB2 SFT2D1 SGCE SGSH SH2B1 SH2B3 SH3BGRL2 SH3BP1 SH3BP5L SHARPIN SHH SHISA5 SHKBP1 SHPRH SIRAL1 SIRT2
SIRT4 SKP2 SLC10A3 SLC10A4 SLC10A7 SLC12A6 SLC13A5 SLC16A12 SLC16A13 SLC17A1 SLC17A5 SLC18B1 SLC19A2 SLC19A3 SLC1A1 SLC22A4 SLC25A19 SLC25A21 SLC25A25 SLC25A27 SLC25A4 SLC25A40 SLC25A44 SLC25A5-AS1 SLC25A53
SLC26A11 SLC26A6 SLC2A13 SLC30A3 SLC30A6 SLC31A1 SLC35A2 SLC35A4 SLC35E1 SLC35E2B SLC38A10 SLC38A12 SLC38A9 SLC40A1 SLC41A1 SLC4A11 SLC4A3 SLC52A1 SLC52A3 SLC68A1 SLC6A4 SLC75A1 SLCO3A1 SLCO4A1 SLEAR
SLFN12L SMAGP SMARCD3 SMG6 SMIM26 SMPD2 SMYD4 SNAP91 SNAPC2 SNAR-E SNCB SND1-IT1 SNORA10 SNORA71A SNORD19B SNORD27 SNORD32A SNORD35B SNORD50A SNORD65 SNORD73A SNORD97 SNPH SNRNP200 SNRNP40
SNRPD3 SNX10 SNX14 SNX18 SNX19 SNX25 SNX30 SOCS1 SOCS7 SON SOWAHD SP110 SP140L SP2 SPA17 SPAG5 SPAG7 SPAG9 SPAST SPATA24 SPATA4 SPATA6 SPICE1 SPIN3 SPIRE2
SPMIP4 SPNS1 SPOCK3 SPPL2B SPRYD3 SPSB3 SRBD1 SRCAP SREK1IP1 SRGAP3 SRP72 SRSF11 SSBP1 SSTR2 ST3GAL3 ST6GALNAC2 ST6GALNAC3 ST7-OT4 STAC STAG3L2 STAG3L4 STARD4 STARD5 STARD8 STARD9
STAT2 STAT6 STEAP1B STIM1 STK11IP STK32B STK36 STMND1 STRA13 STRADA STRADB STRBP STRIP2 STT3A STX11 SUCLA2 SUGP2 SUOX SUPT3H SUPT6H SUPV3L1 SURF2 SUV39H1 SUV39H2 SYCP2L
SYF2 SYNDIG1 SYNGR3 SYNPO2 SYNRG SYPL2 SYT3 SYTL1 SYVN1 TADA3 TAF12 TAF4 TAF5L TAF6 TAF6L TAF7 TAFA2 TAGLN TAPBPL TATDN1 TBC1D2 TBC1D22A TBC1D8B TBC1D9 TBL3
TBX1 TBX2 TBXA2R TDG TDRD5 TEAD3 TEC TECPR1 TECPR2 TEFM TERT TESMIN TEX22 TFAP2E TFB1M TGFB1I1 TGFBRAP1 THAP2 THEM6 THOC1 THOC7 THRB TIGD3 TIGD6 TIGD7
TIMM21 TINF2 TIPE1 TIPIN TK1 TLCD3A TLCD4-RWDD3 TLL2 TLR5 TM9SF1 TMCO1 TMCO4 TMED1 TMEM106A TMEM116 TMEM117 TMEM128 TMEM130 TMEM138 TMEM140 TMEM143 TMEM147 TMEM151A TMEM161B TMEM167A
TMEM169 TMEM186 TMEM203 TMEM208 TMEM220 TMEM221 TMEM229B TMEM250 TMEM255B TMEM272 TMEM37 TMEM39B TMEM43 TMEM45A TMEM50A TMEM52 TMEM53 TMEM54 TMEM61 TMEM67 TMEM68 TMEM8B TMT1A TMTC2 TMTC3
TMUB2 TNFAIP3 TNFRSF10A TNFRSF10A-DT TNFRSF19 TNFRSF1B TNFSF12 TNFSF12-TNFSF13 TNS4 TOB2P1 TOMM20L TOMM5 TOMM70 TOX TOX2 TP63 TP73 TPPP TPPP3 TPR TPRG1L TRAPPC13 TRAPPC2B TRAPPC2L TRAPPC8
TRIB2 TRIM44 TRIP4 TROAP TSEN34 TSNARE1 TSNAX TSNAX-DISC1 TSPAN10 TSPAN12 TSPAN2 TSPAN31 TSPAN33 TSPAN9 TSR3 TTC23L TTC3 TTC38 TTC8 TTLL12 TTLL13 TTLL3 TTLL6 TTLL7 TTPA
TUBB4A TUBG1 TUBGCP4 TUFM TUT1 TUT4 TWNK TYK2 UAP1 UAP1L1 UBA6 UBALD1 UBE2D4 UBE2G2 UBE3C UBFD1 UBN1 UBR1 UBXN8 UCHL3 UCKL1 UFD1 UGT2B7 ULBP2 ULBP3
UNKL UPF3A UQCC3 UQCR10 UQCR11 UQCRC2 URGCP USE1 USP15 USP2 USP28 USP4 USP45 USP46 USP49 USP51 VAMP2 VAMP4 VANGL2 VASH1 VASH2 VAV2 VMA21 VPS11 VPS26C
VPS28 VPS33A VPS45 VPS50 VSTM2L VTRNA1-1 VTRNA1-3 WASHC2A WBP11 WBP2 WBP2NL WDFY3 WDR3 WDR45 WDR54 WDR59 WDR93 WDSUB1 WHRN WIF1 WTIP XAB2 XK YIF1A YIF1B
YIPF1 YIPF6 YJU2 YRDC YY1AP1 ZBED8L ZBTB3 ZBTB41 ZBTB47 ZBTB49 ZBTB5 ZBTB8B ZC3H7A ZCCHC10 ZCCHC12 ZCCHC14 ZCCHC9 ZDHHC1 ZDHHC3 ZDHHC4 ZDHHC5 ZDHHC8BP ZFP28 ZFP3 ZFP30
ZFP37 ZFYVE9 ZKSCAN2 ZMIZ2 ZMYND10 ZNF114 ZNF133 ZNF134 ZNF141 ZNF142 ZNF169 ZNF174 ZNF18 ZNF212 ZNF213 ZNF22-AS1 ZNF223 ZNF225 ZNF226 ZNF23 ZNF248 ZNF250 ZNF252P ZNF271P ZNF284
ZNF286A ZNF300 ZNF324B ZNF346 ZNF354B ZNF358 ZNF385A ZNF391 ZNF397 ZNF420 ZNF426 ZNF43 ZNF438 ZNF444 ZNF460 ZNF461 ZNF470 ZNF480 ZNF487 ZNF488 ZNF510 ZNF514 ZNF524 ZNF527 ZNF544
ZNF546 ZNF547 ZNF559-ZNF177 ZNF561 ZNF565 ZNF566 ZNF57 ZNF571 ZNF573 ZNF575 ZNF576 ZNF582 ZNF584 ZNF585B ZNF613 ZNF614 ZNF615 ZNF620 ZNF623 ZNF630 ZNF7 ZNF70 ZNF703 ZNF706 ZNF74
ZNF747 ZNF75A ZNF77 ZNF773 ZNF780B ZNF782 ZNF792 ZNF8 ZNF81 ZNF813 ZNF815P ZNF879 ZNF883 ZNG1C ZNG1E ZNHIT1 ZRSR2 ZSCAN12 ZSCAN16 ZSCAN2 ZSCAN20 ZSCAN21 ZSCAN30 ZSWIM6 ZWINT
